microRNA set: RNA splicing
Species: Mus musculus
Database: miEAA, miRPathDB GO Biological process mature

microRNAs (7):
- mmu-miR-100-3p
- mmu-miR-1a-3p
- mmu-miR-206-3p
- mmu-miR-222-3p
- mmu-miR-33-5p
- mmu-miR-7085-3p
- mmu-miR-874-3p
